Structure: vibrissa bulb
Species: Mus musculus
Database: Alliance of Genome Resources curated wild-type expression
Identifier: EMAPA:26716
Synonyms: sinus hair bulb
Parent terms: part of vibrissa
Aspect: anatomical structure

Genes expressed here (10):
- Ctnnb1 (catenin beta 1): (TS28, immunohistochemistry) PMID:11731231; (TS24, immunohistochemistry) PMID:11731231
- Cxcl14 (C-X-C motif chemokine ligand 14): (TS24, RNA in situ) PMID:23727298
- Fgfr2 (fibroblast growth factor receptor 2): (TS24, RNA in situ) PMID:1315677
- Krt14 (keratin 14): (TS24, immunohistochemistry) PMID:11731231
- Mitf (melanogenesis associated transcription factor): (TS28, immunohistochemistry) PMID:9510032
- Mki67 (antigen identified by monoclonal antibody Ki 67): (TS28, immunohistochemistry) PMID:11731231; (TS24, immunohistochemistry) PMID:11731231
- Nme1 (NME/NM23 nucleoside diphosphate kinase 1): (TS26, RNA in situ) PMID:10452942
- Ptma (prothymosin alpha): (TS24, RNA in situ) PMID:8866647
- Shh (sonic hedgehog signaling molecule): (TS25, RNA in situ) PMID:8579575
- Sirt1 (sirtuin 1): (TS22, immunohistochemistry) PMID:21054562
